# 5'-deoxynucleotidase activity

Organism: Candida albicans SC5314
Source: Gene Ontology annotations
Aspect: molecular function
Evidence codes: IBA biological aspect of ancestor

Catalysis of the reaction: a 2'-deoxyribonucleoside 5'-phosphate + H2O = a 2'-deoxyribonucleoside + phosphate.

Genes annotated directly (1):
- CAALFM_CR03020CA (5'-deoxynucleotidase): enables, IBA

Identifier: GO:0002953
Parent terms: is a 5'-nucleotidase activity
